Relations of Homo sapiens DYTN in curated interaction databases, through Pathway Commons

DYTN interacts with TP53 (BioGRID) [PMID 32807901].